# Short-Rib Thoracic Dysplasia 22 without Polydactyly

Organism: Rattus norvegicus
Source: Rat Genome Database disease ontology annotations
Evidence codes: ISO sequence orthology

An autosomal recessive disorder characterized by a small thorax with short ribs, resulting in pulmonary hypoplasia and respiratory insufficiency. Caused by homozygous mutation in the FGF4 gene on chromosome 11q13.

Genes annotated directly (1):
- Fgf4 (fibroblast growth factor 4): ISO from ClinVar; ISO from OMIM

Identifier: DOID:9009386
Synonyms: SRTD22
Parent terms: is a asphyxiating thoracic dystrophy; is a dysostosis
